Gene set: gpd1
Species: Homo sapiens
Database: Harmonizome dataset GeneRIF Biological Term Annotations
Description: glycerol-3-phosphate dehydrogenase 1 (soluble). This gene encodes a member of the NAD-dependent glycerol-3-phosphate dehydrogenase family. The encoded protein plays a critical role in carbohydrate and lipid metabolism by catalyzing the reversible conversion of dihydroxyacetone phosphate (DHAP) and reduced nicotine adenine dinucleotide (NADH) to glycerol-3-phosphate (G3P) and NAD+. The encoded cytosolic protein and mitochondrial glycerol-3-phosphate dehydrogenase also form a glycerol phosphate shuttle that facilitates the transfer of reducing equivalents from the cytosol to mitochondria. Mutations in this gene are a cause of transient infantile hypertriglyceridemia. Alternatively spliced transcript variants encoding multiple isoforms have been observed for this gene. [provided by RefSeq, Mar 2012] (NCBI Entrez Gene Database, 2819)
Set type: biological term
Association: gene-biological term associations from literature-supported statements describing functions of genes
Measurement: association by literature curation

Genes (4):
GPD1, HNRNPH1, RRBP1, SERPINB6
